glycine metabolic process
Xenopus laevis, Gene Ontology annotations

The chemical reactions and pathways involving glycine, aminoethanoic acid.

Identifier: GO:0006544
Synonyms: glycine metabolism
Parent terms: is a proteinogenic amino acid metabolic process
Child terms with annotated genes: glycine catabolic process (3)
Aspect: biological process
Evidence codes: IEA electronic annotation

Genes annotated directly (1):
- gldc.S (glycine decarboxylase S homeolog): acts upstream of or within, IEA

Further genes annotated to more specific terms (2):
- amt.L (aminomethyltransferase L homeolog)
- gcsh.L (glycine cleavage system protein H (aminomethyl carrier) L homeolog)
